# PMC11216188-peerj-12-17616-s013.pdf-320-ZNF681_ZNF681

Organism: Homo sapiens
Source: Harmonizome dataset Rummagene Transcription Factor Associations 2026
Set type: transcription factor
Association: gene-transcription factor associations from automated text-mining of biomedical literature
Measurement: association by text-mining

Genes (33):
- KCTD15 (potassium channel tetramerization domain containing 15)
- LRP3 (LDL receptor related protein 3)
- CEP89 (centrosomal protein 89)
- PDCD5 (programmed cell death 5)
- ANKRD27 (ankyrin repeat domain 27)
- TSHZ3 (teashirt zinc finger homeobox 3)
- ZNF726 (zinc finger protein 726)
- NUDT19 (nudix hydrolase 19)
- CCNE1 (cyclin E1)
- ZNF599 (zinc finger protein 599)
- GPI (glucose-6-phosphate isomerase)
- PDCD2L (programmed cell death 2 like)
- PEPD (peptidase D)
- CEBPG (CCAAT enhancer binding protein gamma)
- GPATCH1 (G-patch domain containing 1)
- SCN1B (sodium voltage-gated channel beta subunit 1)
- LSM14A (LSM14A mRNA processing body assembly factor)
- FAAP24 (FA core complex associated protein 24)
- ZNF30 (zinc finger protein 30)
- ZNF507 (zinc finger protein 507)
- UQCRFS1 (ubiquinol-cytochrome c reductase, Rieske iron-sulfur polypeptide 1)
- ZNF302 (zinc finger protein 302)
- URI1 (URI1 prefoldin like chaperone)
- DPY19L3 (dpy-19 like C-mannosyltransferase 3)
- ZNF254 (zinc finger protein 254)
- POP4 (POP4 ribonuclease P/MRP subunit)
- GARRE1 (granule associated Rac and RHOG effector 1)
- ZNF181 (zinc finger protein 181)
- C19orf12 (chromosome 19 open reading frame 12)
- PLEKHF1 (pleckstrin homology and FYVE domain containing 1)
- UBA2 (ubiquitin like modifier activating enzyme 2)
- RHPN2 (rhophilin Rho GTPase binding protein 2)
- WTIP (WT1 interacting protein)

Study: PMC11216188
